Protobothrops flavoviridis: curated Gene Ontology annotations
Source: UniProt-GOA
Evidence codes: EXP inferred from experiment; IDA direct assay; ISS sequence or structural similarity; TAS traceable author statement

cytoskeleton (cellular component, GO:0005856)
- A0A0B6VJU7 (Beta-actin): located in, ISS

dense body (cellular component, GO:0097433)
- A0A0B6VJU7: located in, ISS

extracellular region (cellular component, GO:0005576)
- P18619 (Zinc metalloproteinase/disintegrin): located in, EXP PMID:2364514; located in, EXP PMID:1516704
- P0C7P5 (Bradykinin-potentiating and C-type natriuretic peptides): located in, EXP PMID:10876042
- P21755 (Phospholipase A2 inhibitor subunit A): located in, EXP PMID:1985928
- P23323 (Disintegrin CTF-II): located in, EXP PMID:1917887
- P21859 (Disintegrin triflavin): located in, EXP PMID:1859363; located in, EXP PMID:1864844
- P14530 (Zinc metalloproteinase/disintegrin): located in, EXP PMID:9114455; located in, EXP PMID:7597726; located in, EXP PMID:2753880
- O57690 (Phospholipase A2 inhibitor 1): located in, EXP PMID:9395334
- P0C2D5 (L-amino-acid oxidase): located in, EXP PMID:9781840
- P21756 (Phospholipase A2 inhibitor subunit B): located in, EXP PMID:1985928
- P0DJJ9 (Basic phospholipase A2 BP-II): located in, EXP PMID:2341374

focal adhesion (cellular component, GO:0005925)
- A0A0B6VJU7: located in, ISS

nucleus (cellular component, GO:0005634)
- TBP (TATA-box-binding protein): located in, ISS

plasma membrane (cellular component, GO:0005886)
- A0A0B6VJU7: located in, ISS

transcription factor TFIID complex (cellular component, GO:0005669)
- TBP: part of, ISS

L-amino-acid oxidase activity (molecular function, GO:0001716)
- P0C2D5: enables, EXP PMID:9781840; enables, EXP PMID:12650671

RNA polymerase III general transcription initiation factor activity (molecular function, GO:0000995)
- TBP: enables, ISS

calcium ion binding (molecular function, GO:0005509)
- P23807 (Snaclec coagulation factor IX/factor X-binding protein subunit B): enables, IDA PMID:12695512
- Q7LZ71 (Snaclec coagulation factor IX-binding protein subunit A): enables, IDA PMID:12695512

metallopeptidase activity (molecular function, GO:0008237)
- Q8JIR2 (Zinc metalloproteinase/disintegrin-like HR1a): enables, IDA PMID:12220724

zinc ion binding (molecular function, GO:0008270)
- Q8JIR2: enables, TAS PMID:12220724

positive regulation of endothelial cell proliferation (biological process, GO:0001938)
- P67860 (Vascular endothelial growth factor A): involved in, ISS

positive regulation of focal adhesion assembly (biological process, GO:0051894)
- P67860: involved in, ISS

proteolysis (biological process, GO:0006508)
- Q8JIR2: involved in, IDA PMID:12220724

transcription by RNA polymerase II (biological process, GO:0006366)
- TBP: involved in, ISS

transcription by RNA polymerase III (biological process, GO:0006383)
- TBP: involved in, ISS
